Phenotype: ventral furrow
Species: Drosophila melanogaster
Database: FlyBase phenotype annotations (phenotypic class, or the anatomical structure affected)
Description: Furrow of the embryo that forms at the beginning of stage 6, and extends to cover most of the length of the ventral midline (Campos-Ortega and Hartenstein, 1985). It forms mesoderm and endoderm (Campos-Ortega and Hartenstein, 1985). The lips fuse shortly after invagination, so that it is no longer visible as a furrow after stage 7 (Campos-Ortega and Hartenstein, 1985).
Identifier: FBbt:00000096
Parent terms: is a epithelial furrow; part of gastrula embryo

Genes whose perturbation gives this phenotype (29):
- Abl (Abl tyrosine kinase): Abl<4> (non-rescuable maternal effect) PMID:17202187
- arm (armadillo): arm<043A01> (maternal effect) PMID:20194639; arm<3> PMID:15479740
- cher (cheerio): cher<CPTI001399> PMID:31253650
- cta (concertina): cta<Germ.Q303R> PMID:9435280; cta<5> PMID:1899050; cta<Germ.R277H> PMID:9435280; 1 more
- dia (diaphanous): dia<5> (non-rescuable maternal effect) PMID:18256194
- dl (dorsal): dl<1> PMID:9570779
- ea (easter): ea<D1> (maternal effect) PMID:12421704
- Egfr (Epidermal growth factor receptor): Egfr<t2> (maternal effect) PMID:7925025; Egfr<t1> (maternal effect) PMID:7925025; Egfr<t1> (increased number) PMID:11493550; 2 more
- fog (folded gastrulation): fog<4> PMID:24026125; fog<4> PMID:9435280; fog<hs.PM> PMID:9435280; 1 more
- fs(1)M3 (female sterile (1) M3): fs(1)M3<1901> PMID:2516795
- fs(1)N (female sterile (1) Nasrat): fs(1)N<12> PMID:2516795
- Gprk2 (G protein-coupled receptor kinase 2): Gprk2<06936> PMID:24026125
- grk (gurken): grk<ED22> (maternal effect) PMID:7925025; grk<3> PMID:3107840; grk<4> PMID:3107840; 3 more
- htl (heartless): htl<AB42> PMID:19056986
- krz (kurtz): krz<S047819> (dorsal closure stage, germline clone, maternal effect) PMID:31325455
- pnut (peanut): pnut<rN498> (germ-line clone) PMID:10982405
- Raf (Raf oncogene): Raf<11> (maternal effect) PMID:2516795; Raf<C2Z2> (maternal effect) PMID:2516795; Raf<7> (maternal effect) PMID:2516795; 1 more
- Rap1 (Rap1 GTPase): Rap1<CD3> (germline clone, maternal effect) PMID:9927420
- RhoGAP68F (Rho GTPase activating protein at 68F): RhoGAP68F<EP3152> PMID:16609869
- RhoGEF2 (Rho guanine nucleotide exchange factor 2): RhoGEF2<1.1> (germline clone) PMID:9428514; RhoGEF2<4.1> (germline clone) PMID:9428514
- sna (snail): sna<18> PMID:17246230; sna<18> PMID:15110709; sna<twi.g.PE> PMID:7635056; 7 more
- T48 (Transcript 48): T48<CC1.2> PMID:17234948
- tor (torso): tor<11D> (maternal effect, heat sensitive) PMID:2492966; tor<1> PMID:2516795; tor<2> PMID:2516795
- Traf4 (TNF-receptor-associated factor 4): Traf4<3> PMID:21986496; Traf4<3> PMID:19823683
- trbl (tribbles): trbl<EP3519> PMID:10837248; trbl<EP3519> PMID:10850494
- trk (trunk): trk<R153> PMID:2516795; trk<3> PMID:2516795
- tsl (torso-like): tsl<Δ> (maternal effect) PMID:28495958; tsl<1> PMID:2516795
- twi (twist): twi<unspecified>; twi<1> PMID:9435280
- xit (xiantuan): xit<1> (germline clone) PMID:24681004
